Set: PMC5841419-41420 2018 36 MOESM1 ESM.xlsx-Sheet1-Dysregulated lncRNA-mRNA Competing Interactions For MI Occurrence MITF
Species: Homo sapiens
Database: Enrichr library Rummagene transcription factors
Study: PMC5841419
Set type: gene sets mined from supplementary tables of open-access papers
Resource: https://rummagene.com/

Genes (237):
ADRM1 AKAP11 ALG10 ALG10B ANAPC5 AP1S1 ARL4C ATAD2 ATG14 ATM ATP6V0D1 AUTS2 BCKDHA BCL11B BCOR BIRC8 BRI3 CBFA2T2 CBLB CBR4 CCAR1 CCDC88C CDK12 CDKN2AIP CEP104
CFL2 CHD9 CHPF2 CLCN3 CLINT1 CNOT4 CREBZF CRIM1 CSK DBT DCTN1 DENND2D DET1 DLG1 DONSON DYNC2LI1 EHBP1 ENPP4 EPG5 ERMP1 EXOSC1 FA2H FAM111A FAM135A FAM13B
FKBP14 FNBP4 FYRD1 G2E3 GALK2 GART GATAD1 GLCCI1 GOLGA4 GOLT1B GOPC GPALPP1 GPR180 GSE1 GTF3C2 GXYLT1 HCFC2 HECTD1 HMG20A HNRNPA2B1 HNRNPH1 IKBKB INSIG1 IREB2 JAKMIP2
KBTBD7 KHDC4 KLHL20 KLHL28 KLRD1 LAX1 LIX1L LNPEP LRCH3 LUC7L MAPK8 MBNL1 MBNL2 MBTD1 MED13 MED21 MFSD6 MFSD8 MICOS10-NBL1 MIER3 MIS12 MRPS25 MT-CO2 MTR MYO9B
NACA NAPB NAPEPLD NASP NBL1 NCAPD3 NDUFAF7 NFATC2IP NHLRC2 NHLRC3 NLRC3 NPAT NPC1 NR2C2 NUDT13 NUP43 OCIAD1 PABIR2 PABIR3 PCNP PDCD5 PDCD6 PDE3B PDE8A PHTF2
PIK3C2A PKD2 PNMA1 POLR2J POLR2J2 POLR2J3 PPA2 PPTC7 PRKRA PRPF38B PTPN22 PTPN4 RAD1 RAP1B RAP1BL RBM25 RBM28 RBM3 RBM39 RBM5 REST RFTN2 RFXAP RNF125 RNF19A
RNFT1 RORA RPS24 RPS27 RRN3 RRN3P2 RUNX3 SACM1L SAXO6 SBK1 SECISBP2L SENP3 SGPP1 SH2D1A SIRPA SLC25A36 SLC30A7 SLC35D1 SLC38A9 SLC5A3 SLFN11 SLFN13 SMARCAD1 SOS1 SRRM2
SRSF2 STAT4 STXBP2 SUGP2 SYNJ2BP SYTL2 TAF15 TEFM TENT2 TGFBR3 TIA1 TKT TMC6 TMC8 TMEM41A TMEM64 TMX3 TRA2A TRAPPC10 TRIM56 TRMT13 TRPM7 TSC1 TSEN15 TSEN54
TTC9C UBE2Q2 UBXN4 UHMK1 USP24 USP34 UTRN VPS13C WDR11 WEE1 XIAP XPO1 XRN1 YES1 YIPF3 YPEL1 ZBTB44 ZCCHC14 ZNF117 ZNF217 ZNF326 ZNF451 ZNF490 ZNF566 ZNF595
ZNF644 ZNF708 ZNF716 ZNF718 ZNF726 ZNF728 ZNF732 ZNF791 ZNF827 ZNF90 ZSCAN29 ZYX
